Organism: Arabidopsis thaliana
Source: Gene Ontology annotations
Aspect: biological process
Evidence codes: IBA biological aspect of ancestor; IEA electronic annotation; IGI genetic interaction; IMP mutant phenotype

Genes annotated directly (9):
- AGO1 (Stabilizer of iron transporter SufD / Polynucleotidyl transferase): acts upstream of or within, IMP PMID:22623415
- AN3 (SSXT family protein): involved in, IMP PMID:21097896
- AT2G19730 (Ribosomal L28e protein family): involved in, IMP PMID:18305007
- ATL5: involved in, IMP PMID:18305007; IEA
- EMB3113 (Ribosomal protein S5 family protein): acts upstream of or within, IGI with AS2 PMID:26522839
- PHB (Homeobox-leucine zipper family protein / lipid-binding START domain-containing protein): acts upstream of or within, IMP PMID:9655815 | involved in, IBA
- PLS (polari): acts upstream of or within, IMP PMID:12172017
- RPL5B (ribosomal protein L5 B): involved in, IMP PMID:18305007; IEA
- STV1 (Ribosomal protein L24e family protein): involved in, IMP PMID:18305007

Genes annotated directly: involved in, IBA (4):
- ATHB-15 (Homeobox-leucine zipper family protein / lipid-binding START domain-containing protein)
- HB-8 (homeobox-leucine zipper protein ATHB-8)
- PHV (Homeobox-leucine zipper family protein / lipid-binding START domain-containing protein)
- REV (Homeobox-leucine zipper family protein / lipid-binding START domain-containing protein)

Further genes annotated to more specific terms (28):
- AE7 (MIP18 family protein (DUF59))
- AFO (Plant-specific transcription factor YABBY family protein)
- ALDH5F1 (aldehyde dehydrogenase 5F1)
- AS1 (myb-like HTH transcriptional regulator family protein)
- AS2 (Lateral organ boundaries (LOB) domain family protein)
- AT5G02460 (Dof-type zinc finger DNA-binding family protein)
- BOP1 (Ankyrin repeat family protein / BTB/POZ domain-containing protein)
- BOP2 (Ankyrin repeat family protein / BTB/POZ domain-containing protein)
- CRC (Plant-specific transcription factor YABBY family protein)
- DCL4 (dicer-like 4)
- ER
- HD2B (histone deacetylase 2B)
- HDA3 (histone deacetylase 3)
- HST
- IAMT1 (IAA carboxylmethyltransferase 1)
- INO (Plant-specific transcription factor YABBY family protein)
- KAN (Homeodomain-like superfamily protein)
- KAN2 (Homeodomain-like superfamily protein)
- LUG (transcriptional corepressor LEUNIG)
- LUH (LEUNIG-like protein)
- POP2 (Pyridoxal phosphate (PLP)-dependent transferases superfamily protein)
- PRS (Homeodomain-like superfamily protein)
- YAB3 (Plant-specific transcription factor YABBY family protein)
- YAB5 (plant-specific transcription factor YABBY family protein)
- ZPR1 (binding protein)
- ZPR2 (binding protein)
- ZPR3 (binding protein)
- ZPR4 (ncRNA)

GO term: adaxial/abaxial pattern specification
The regionalization process in which differences in cell differentiation along the adaxial/abaxial are generated. Adaxial refers to being situated toward an axis of an anatomical structure. Abaxial refers to being situated away from an axis of an anatomical structure.
Identifier: GO:0009955
Parent terms: is a regionalization
Child terms with annotated genes: adaxial/abaxial axis specification (31)
